# vascular wound healing

Organism: Mus musculus
Source: Gene Ontology annotations
Aspect: biological process
Evidence codes: IDA direct assay; IEA electronic annotation; IMP mutant phenotype; ISO sequence orthology

Blood vessel formation when new vessels emerge from the proliferation of pre-existing blood vessels and contribute to the series of events that restore integrity to damaged vasculature.

Genes annotated directly (9):
- Npr2 (natriuretic peptide receptor 2): involved in, IMP PMID:32394795
- Kdr (kinase insert domain protein receptor): involved in, IEA; ISO
- Cd34 (CD34 antigen): involved in, IEA
- Hpse (heparanase): involved in, IDA PMID:15793281
- Mcam (melanoma cell adhesion molecule): involved in, IEA
- Adipor2 (adiponectin receptor 2): involved in, IMP PMID:24742672
- Vegfa (vascular endothelial growth factor A): involved in, IEA; ISO
- Gata2 (GATA binding protein 2): involved in, IEA; ISO
- Ndnf (neuron-derived neurotrophic factor): involved in, IMP PMID:24706764

Identifier: GO:0061042
Parent terms: is a angiogenesis involved in wound healing
